G-quadruplex DNA unwinding
Homo sapiens, Harmonizome dataset GO Biological Process Annotations 2023

Link: http://amigo.geneontology.org/amigo/term/GO_0044806
Set type: biological process
Association: gene-biological process associations from curated gene annotations
Measurement: association by literature curation

Genes (7):
- DNA2 (DNA replication helicase/nuclease 2)
- DHX36 (DEAH-box helicase 36)
- DHX9 (DExH-box helicase 9)
- HNRNPA2B1 (heterogeneous nuclear ribonucleoprotein A2/B1)
- BLM (BLM RecQ like helicase)
- WRN (WRN RecQ like helicase)
- DDX11 (DEAD/H-box helicase 11)
